# metallodipeptidase activity (GO:0070573)

Organism: Mus musculus
Source: miEAA, GO Annotations indirect mature

microRNAs (10):
mmu-miR-340-5p, mmu-miR-9-5p, mmu-miR-7b-5p, mmu-miR-136-5p, mmu-miR-124-3p, mmu-miR-301b-3p, mmu-miR-297a-5p, mmu-miR-324-3p, mmu-miR-15a-5p, mmu-miR-17-5p
